GO term: secretory granule membrane
Species: Drosophila melanogaster
Database: Gene Ontology annotations
Description: The lipid bilayer surrounding a secretory granule.
Identifier: GO:0030667
Parent terms: is a cytoplasmic vesicle membrane; is a bounding membrane of organelle; part of secretory granule
Child terms with annotated genes: acrosomal membrane (2); dense core granule membrane (1)
Aspect: cellular component
Evidence codes: IBA biological aspect of ancestor; IDA direct assay

Genes annotated directly (2):
- Snap24 (Synaptosomal-associated protein 24kDa): located in, IDA PMID:22791894
- Swip-1 (Swiprosin-1): is active in, IDA PMID:36727484

Genes annotated directly: is active in, IBA (5):
- CG5235 (uncharacterized protein)
- Itpr (Inositol 1,4,5,-trisphosphate receptor)
- olf413 (olf413)
- Tbh (Tyramine beta hydroxylase)
- ICA69 (Islet cell autoantigen 69 kDa)

Further genes annotated to more specific terms (3):
- Rab11 (Rab11)
- snky (sneaky)
- Fuca (alpha-L-fucosidase)
